glutamate receptor activity (GO:0008066)
Drosophila melanogaster, FlyEnrichr library GO Molecular Function 2018

Set type: genes annotated to a Gene Ontology molecular function

Genes (14):
- boss (bride of sevenless)
- CG11155 (uncharacterized protein)
- CG32447 (uncharacterized protein)
- clumsy (clumsy)
- Ekar (Eye-enriched kainate receptor)
- GluRIIA (Glutamate receptor IIA)
- GluRIIB (Glutamate receptor IIB)
- GluRIIC (Glutamate receptor IIC)
- GluRIID (Glutamate receptor IID)
- GluRIIE (Glutamate receptor IIE)
- Ir21a (Ionotropic receptor 21a)
- Ir93a (Ionotropic receptor 93a)
- mGluR (metabotropic Glutamate Receptor)
- mtt (mangetout)
